Set: Benign neoplasm of eye, uveal
Species: Homo sapiens
Database: Enrichr library PheWeb 2019
Set type: genes mapped to variants associated with a trait
Resource: http://pheweb.sph.umich.edu/

Genes (21):
AFAP1, ASB10, C1D, C2orf81, C4orf33, CCNB3, DYSF, GALC, HS3ST1, LAX1, LINC01549, LINGO2, MEGF6, MON1B, MYO1F, PLD5, RBMS1, RSPO3, TENT4A, TMPRSS15, ZNF608
